Curated gene-disease associations, DisGeNET
Organism: Homo sapiens
Each line gives the genes, then the name.

SLC14A1 -> Idiopathic Autoimmune Hemolytic Anemia
HAMP -> Idiopathic Extrahepatic Biliary Atresia
CD55 -> Idiopathic Hypercatabolic Hypoproteinemia
PDGFRA, FIP1L1 -> Idiopathic Hypereosinophilic Syndrome
CASR -> Idiopathic Hypoparathyroidism
NPHS2, NPHS1 -> Idiopathic Nephrotic Syndrome
ABCC6 -> Idiopathic arterial calcification of infancy
SLC20A2, PDGFB, PDGFRB -> Idiopathic basal ganglia calcification 1
MKRN3, KISS1R, DLK1 -> Idiopathic central precocious puberty
ADCY10 -> Idiopathic hypercalciuria
SPRY2 -> IgA NEPHROPATHY, SUSCEPTIBILITY TO, 3
IGHG2, IGKC -> IgG Deficiency disorder
IL10, ITGAM -> Ileitis
SLC1A1 -> Immersion Related Epilepsy
C1QA, IFNG, MASP2 -> Immune Complex Diseases
MCAM, EOMES -> Immune Disorders, Nervous System
CCBE1 -> Immune Hydrops Fetalis
B4GALNT1 -> Immune diffusion
ORAI1, RAI1 -> Immune dysfunction with T-cell inactivation due to calcium entry defect 1
STIM1 -> Immune dysfunction with T-cell inactivation due to calcium entry defect 2
FCGR2C, ADAMTS13 -> Immune thrombocytopenic purpura
CD3E -> Immunodeficiency due to Defect in CD3-Epsilon
CD247 -> Immunodeficiency due to Defect in CD3-Zeta
LAMTOR2 -> Immunodeficiency due to Defect in MAPBP-Interacting Protein
HELLS, CDCA7 -> Immunodeficiency syndrome, variable
IKBKG, ADAM17 -> Immunodeficiency without anhidrotic ectodermal dysplasia
TNFRSF13B -> Immunoglobulin a deficiency 2
CSF3, TTPA -> Impairment, Light Touch Sensation
SLC6A4 -> Impulse-Ridden Personality
KLF1 -> In(Lu) phenotype (finding)
SLC6A4 -> Inadequate Personality
POMC, PPARG, USP8 -> Inappropriate ACTH Secretion Syndrome
AVP -> Inappropriate ADH Syndrome
VCP -> Inclusion Body Myopathy with Early-Onset Paget Disease with or without Frontotemporal Dementia 1
GNE -> Inclusion Body Myopathy, Autosomal Recessive
GNE -> Inclusion Body Myopathy, Sporadic
GNE -> Inclusion Body Myositis (disorder)
IL6ST -> Increased IgE level
LZTR1 -> Increased nuchal translucency
AKAP10 -> Increased risk of sudden cardiac death
